# Lithium Chloride

Organism: Homo sapiens
Source: Harmonizome dataset CTD Gene-Chemical Interactions
Set type: chemical
Association: gene-chemical associations by manual literature curation
Measurement: association by literature curation

A metal chloride salt with a Li(+) counterion. (Chemical Entities of Biological Interest Ontology, CHEBI_48607)

Genes (75):
ABCB1 ACHE AKT1 ALPP AMY1A AQP2 AVP BCL2 BCL2L1 CASP3 CCNA1 CCNA2 CCND1 CCNE2 CD40 CDC25C CDC6 CDH1 CDH11 CDKN1A CREB1 CTNNB1 EGFR EPHA5 ESR1
FOS FYN GATA1 GFAP GJA1 GSK3B HDAC1 HSPA1A IGF1 IL1B LEF1 LIG4 MALAT1 MAPK1 MAPK3 MAPT MCL1 MKI67 MMP7 MSI1 MYC NFATC3 NFE2L2 OPRM1 PAX3
PCNA PIK3CA PITX2 PMAIP1 POU5F1 PTGES PTGS2 RB1 RGS4 SCN5A SFRP2 SIX1 SLC12A1 SNAI1 SRC STARD7 STAT3 TCF4 TCF7L2 TNF TP53 TPH2 VEGFA VIM YES1

Link: http://ctdbase.org/detail.go?type=chem&acc=D018021
